Gene set: si:ch211-215c18
Species: Danio rerio
Database: FishEnrichr library GO Biological Process 2018
Set type: genes annotated to a Gene Ontology biological process

Genes (53):
- rnd2 (Rho family GTPase 2)
- ccl25b (C-C motif chemokine ligand 25b)
- plxnb2b (plexin b2b)
- sema3ga (sema domain, immunoglobulin domain (Ig), short basic domain, secreted, (semaphorin) 3Ga)
- vegfaa (vascular endothelial growth factor Aa)
- plxnb3 (plexin B3)
- sema6d (semaphorin 6D)
- pdgfaa (platelet-derived growth factor alpha polypeptide a)
- elp6 (elongator acetyltransferase complex subunit 6)
- rhoab (ras homolog gene family, member Ab)
- amotl2a (angiomotin like 2a)
- sema4ab (sema domain, immunoglobulin domain (Ig), transmembrane domain (TM) and short cytoplasmic domain, (semaphorin) 4Ab)
- sema4ba (sema domain, immunoglobulin domain (Ig), transmembrane domain (TM) and short cytoplasmic domain, (semaphorin) 4Ba)
- amotl2b (angiomotin like 2b)
- sema7a (semaphorin 7A (JohnMiltonHagen blood group))
- s1pr1 (sphingosine-1-phosphate receptor 1)
- znf703 (zinc finger protein 703)
- sst2 (somatostatin 2)
- rac2 (Rac family small GTPase 2)
- sema5ba (sema domain, seven thrombospondin repeats (type 1 and type 1-like), transmembrane domain (TM) and short cytoplasmic domain, (semaphorin) 5Ba)
- plxnb2a.1 (plexin b2a, tandem duplicate 1)
- srgap3 (SLIT-ROBO Rho GTPase activating protein 3)
- plxna4 (plexin A4)
- llgl2 (LLGL scribble cell polarity complex component 2)
- rhoaa (ras homolog gene family, member Aa)
- rhoac (ras homolog gene family, member Ac)
- gpc4 (glypican 4)
- dkk1b (dickkopf WNT signaling pathway inhibitor 1b)
- sst6.1 (somatostatin family member 6.1)
- rhof (ras homolog family member F)
- plcg1 (phospholipase C, gamma 1)
- sema3gb (sema domain, immunoglobulin domain (Ig), short basic domain, secreted, (semaphorin) 3Gb)
- plxna1a (plexin A1a)
- plxnb1a (plexin b1a)
- sst1.1 (somatostatin 1, tandem duplicate 1)
- plxna1b (plexin A1b)
- plxna3 (plexin A3)
- amotl1 (angiomotin like 1)
- pdgfab (platelet-derived growth factor alpha polypeptide b)
- si:ch211-129c21
- elp5 (elongator acetyltransferase complex subunit 5)
- sema5bb (sema domain, seven thrombospondin repeats (type 1 and type 1-like), transmembrane domain (TM) and short cytoplasmic domain, (semaphorin) 5Bb)
- pdgfbb (platelet derived growth factor subunit Bb)
- sema3fb (sema domain, immunoglobulin domain (Ig), short basic domain, secreted, (semaphorin) 3Fb)
- wnt11 (wingless-type MMTV integration site family, member 11)
- pdgfba (platelet derived growth factor subunit Ba)
- tmsb (thymosin, beta)
- arrb1 (arrestin, beta 1)
- plxna2 (plexin A2)
- srgap2 (SLIT-ROBO Rho GTPase activating protein 2)
- sema3fa (sema domain, immunoglobulin domain (Ig), short basic domain, secreted, (semaphorin) 3Fa)
- s1pr2 (sphingosine-1-phosphate receptor 2)
- sema4bb (sema domain, immunoglobulin domain (Ig), transmembrane domain (TM) and short cytoplasmic domain, (semaphorin) 4Bb)
